Set: csk
Organism: Homo sapiens
Source: Harmonizome dataset GeneRIF Biological Term Annotations
Set type: biological term
Association: gene-biological term associations from literature-supported statements describing functions of genes
Measurement: association by literature curation
c-src tyrosine kinase.  (NCBI Entrez Gene Database, 1445)

Genes (26):
ABL1, ARSG, ATP2B1, CSK, CSMD1, CYP17A1, DOK2, EEF2, F11R, FGF5, FYN, GRB2, GSK3B, ITGB3, KIRREL1, MATK, MTHFR, NPHS1, PAG1, PTP4A3, PTPN22, RARG, SRC, SRCIN1, STK39,
YES1
